PPME1 (Homo sapiens): relations recorded in MSigDB transcription factor motif sets

PPME1 has its expression controlled by ELK1; ETS1; FOXO4; GABPA; GABPB1; GABPB2; GTF3A; LEF1; MIF; MTF1; MYB; NRF1; RFX1.